microRNA set: hippocampal mossy fiber to CA3 synapse (GO:0098686)
Species: Homo sapiens
Database: miEAA, GO Annotations indirect mature

microRNAs (7):
hsa-miR-124-3p hsa-miR-1-3p hsa-miR-548av-3p hsa-miR-6743-3p hsa-miR-8075 hsa-miR-93-3p hsa-miR-6882-3p
